Organism: Homo sapiens
Source: miEAA, GO Annotations indirect mature

microRNAs (346):
hsa-let-7a-5p, hsa-let-7b-5p, hsa-let-7c-5p, hsa-let-7d-5p, hsa-let-7e-5p, hsa-let-7f-5p, hsa-let-7g-5p, hsa-let-7i-5p, hsa-miR-1-3p, hsa-miR-100-5p, hsa-miR-105-5p, hsa-miR-10a-5p, hsa-miR-10b-5p, hsa-miR-1184, hsa-miR-1193, hsa-miR-1200, hsa-miR-1207-5p, hsa-miR-1224-3p, hsa-miR-1224-5p, hsa-miR-1226-3p, hsa-miR-1228-5p, hsa-miR-1229-3p, hsa-miR-1233-3p, hsa-miR-1236-3p, hsa-miR-1236-5p,
hsa-miR-124-3p, hsa-miR-1257, hsa-miR-125a-3p, hsa-miR-125b-5p, hsa-miR-1261, hsa-miR-1273h-5p, hsa-miR-128-3p, hsa-miR-129-1-3p, hsa-miR-129-2-3p, hsa-miR-129-5p, hsa-miR-1291, hsa-miR-1297, hsa-miR-1301-3p, hsa-miR-1304-5p, hsa-miR-1321, hsa-miR-1343-5p, hsa-miR-137-3p, hsa-miR-138-5p, hsa-miR-141-5p, hsa-miR-142-3p, hsa-miR-1468-3p, hsa-miR-148b-3p, hsa-miR-155-5p, hsa-miR-15a-5p, hsa-miR-15b-5p,
hsa-miR-16-5p, hsa-miR-17-5p, hsa-miR-181a-5p, hsa-miR-181b-5p, hsa-miR-183-5p, hsa-miR-185-3p, hsa-miR-185-5p, hsa-miR-18a-3p, hsa-miR-18b-3p, hsa-miR-192-5p, hsa-miR-195-5p, hsa-miR-196a-5p, hsa-miR-196b-5p, hsa-miR-1976, hsa-miR-19a-3p, hsa-miR-19b-3p, hsa-miR-203b-5p, hsa-miR-204-5p, hsa-miR-2053, hsa-miR-206, hsa-miR-216a-3p, hsa-miR-218-5p, hsa-miR-22-3p, hsa-miR-222-3p, hsa-miR-223-5p,
hsa-miR-2355-5p, hsa-miR-23b-3p, hsa-miR-25-3p, hsa-miR-26a-5p, hsa-miR-26b-5p, hsa-miR-27a-3p, hsa-miR-27b-3p, hsa-miR-296-3p, hsa-miR-296-5p, hsa-miR-299-5p, hsa-miR-30b-3p, hsa-miR-30c-1-3p, hsa-miR-30c-2-3p, hsa-miR-30c-5p, hsa-miR-3122, hsa-miR-3125, hsa-miR-3148, hsa-miR-3150b-3p, hsa-miR-3163, hsa-miR-3171, hsa-miR-3173-5p, hsa-miR-3189-5p, hsa-miR-32-5p, hsa-miR-320a-3p, hsa-miR-324-3p,
hsa-miR-324-5p, hsa-miR-328-3p, hsa-miR-331-3p, hsa-miR-335-5p, hsa-miR-340-5p, hsa-miR-345-3p, hsa-miR-34a-5p, hsa-miR-3606-3p, hsa-miR-3606-5p, hsa-miR-361-3p, hsa-miR-3611, hsa-miR-3614-5p, hsa-miR-363-3p, hsa-miR-3646, hsa-miR-3650, hsa-miR-3662, hsa-miR-3667-3p, hsa-miR-367-3p, hsa-miR-3681-3p, hsa-miR-3688-3p, hsa-miR-3689a-3p, hsa-miR-3689b-3p, hsa-miR-3689c, hsa-miR-3691-5p, hsa-miR-374a-3p,
hsa-miR-380-5p, hsa-miR-3913-5p, hsa-miR-3915, hsa-miR-3916, hsa-miR-3934-5p, hsa-miR-421, hsa-miR-425-3p, hsa-miR-4257, hsa-miR-4259, hsa-miR-4261, hsa-miR-4270, hsa-miR-4278, hsa-miR-4280, hsa-miR-4286, hsa-miR-4294, hsa-miR-4297, hsa-miR-4300, hsa-miR-432-3p, hsa-miR-4323, hsa-miR-4324, hsa-miR-4328, hsa-miR-4425, hsa-miR-4426, hsa-miR-4441, hsa-miR-4458,
hsa-miR-4494, hsa-miR-4496, hsa-miR-4500, hsa-miR-450a-1-3p, hsa-miR-450b-3p, hsa-miR-4510, hsa-miR-4512, hsa-miR-4641, hsa-miR-4643, hsa-miR-4647, hsa-miR-4659a-5p, hsa-miR-4659b-5p, hsa-miR-466, hsa-miR-4662b, hsa-miR-4663, hsa-miR-4667-3p, hsa-miR-4668-3p, hsa-miR-4675, hsa-miR-4689, hsa-miR-4690-3p, hsa-miR-4694-3p, hsa-miR-4701-5p, hsa-miR-4708-5p, hsa-miR-4709-3p, hsa-miR-4713-3p,
hsa-miR-4715-5p, hsa-miR-4722-3p, hsa-miR-4722-5p, hsa-miR-4725-5p, hsa-miR-4728-3p, hsa-miR-4729, hsa-miR-4738-3p, hsa-miR-4739, hsa-miR-4741, hsa-miR-4747-5p, hsa-miR-4749-3p, hsa-miR-4755-3p, hsa-miR-4756-5p, hsa-miR-4758-3p, hsa-miR-4763-3p, hsa-miR-4765, hsa-miR-4777-5p, hsa-miR-4779, hsa-miR-4784, hsa-miR-4789-3p, hsa-miR-4790-3p, hsa-miR-4793-5p, hsa-miR-4796-3p, hsa-miR-484, hsa-miR-486-3p,
hsa-miR-486-5p, hsa-miR-499b-5p, hsa-miR-5003-3p, hsa-miR-5006-5p, hsa-miR-505-3p, hsa-miR-5089-5p, hsa-miR-513a-3p, hsa-miR-513c-3p, hsa-miR-518a-5p, hsa-miR-518d-5p, hsa-miR-518e-5p, hsa-miR-518f-5p, hsa-miR-5196-3p, hsa-miR-5196-5p, hsa-miR-519a-5p, hsa-miR-519b-5p, hsa-miR-519c-5p, hsa-miR-520a-5p, hsa-miR-520c-5p, hsa-miR-520g-5p, hsa-miR-522-5p, hsa-miR-523-5p, hsa-miR-525-5p, hsa-miR-526a-5p, hsa-miR-527,
hsa-miR-544b, hsa-miR-548aj-5p, hsa-miR-548av-3p, hsa-miR-548aw, hsa-miR-548f-5p, hsa-miR-548g-3p, hsa-miR-548g-5p, hsa-miR-548l, hsa-miR-548n, hsa-miR-548x-5p, hsa-miR-5581-5p, hsa-miR-5589-3p, hsa-miR-5591-5p, hsa-miR-563, hsa-miR-5685, hsa-miR-5692a, hsa-miR-5699-5p, hsa-miR-588, hsa-miR-589-5p, hsa-miR-598-3p, hsa-miR-605-5p, hsa-miR-6075, hsa-miR-6081, hsa-miR-6090, hsa-miR-6124,
hsa-miR-6127, hsa-miR-6129, hsa-miR-613, hsa-miR-6130, hsa-miR-6133, hsa-miR-615-3p, hsa-miR-6165, hsa-miR-618, hsa-miR-625-5p, hsa-miR-630, hsa-miR-638, hsa-miR-651-3p, hsa-miR-6513-5p, hsa-miR-652-3p, hsa-miR-656-3p, hsa-miR-659-3p, hsa-miR-660-3p, hsa-miR-663b, hsa-miR-671-5p, hsa-miR-6718-5p, hsa-miR-6721-5p, hsa-miR-6726-5p, hsa-miR-6727-3p, hsa-miR-6728-5p, hsa-miR-6747-3p,
hsa-miR-6754-5p, hsa-miR-6768-5p, hsa-miR-6769a-3p, hsa-miR-6775-3p, hsa-miR-6779-3p, hsa-miR-6779-5p, hsa-miR-6780a-5p, hsa-miR-6782-3p, hsa-miR-6783-5p, hsa-miR-6784-3p, hsa-miR-6788-5p, hsa-miR-6789-5p, hsa-miR-6799-3p, hsa-miR-6801-5p, hsa-miR-6802-3p, hsa-miR-6805-5p, hsa-miR-6809-5p, hsa-miR-6815-5p, hsa-miR-6816-3p, hsa-miR-6824-5p, hsa-miR-6827-5p, hsa-miR-6846-3p, hsa-miR-6846-5p, hsa-miR-6847-5p, hsa-miR-6848-5p,
hsa-miR-6856-3p, hsa-miR-6858-5p, hsa-miR-6859-3p, hsa-miR-6859-5p, hsa-miR-6862-3p, hsa-miR-6865-5p, hsa-miR-6871-5p, hsa-miR-6872-3p, hsa-miR-6873-5p, hsa-miR-6887-3p, hsa-miR-6895-3p, hsa-miR-7106-5p, hsa-miR-7108-5p, hsa-miR-7112-5p, hsa-miR-7152-5p, hsa-miR-7160-5p, hsa-miR-744-5p, hsa-miR-758-3p, hsa-miR-764, hsa-miR-765, hsa-miR-769-3p, hsa-miR-769-5p, hsa-miR-7705, hsa-miR-7853-5p, hsa-miR-7974,
hsa-miR-7976, hsa-miR-7978, hsa-miR-8055, hsa-miR-8077, hsa-miR-874-3p, hsa-miR-875-3p, hsa-miR-877-3p, hsa-miR-877-5p, hsa-miR-887-5p, hsa-miR-890, hsa-miR-9-5p, hsa-miR-920, hsa-miR-92a-1-5p, hsa-miR-92a-3p, hsa-miR-92b-3p, hsa-miR-93-3p, hsa-miR-93-5p, hsa-miR-935, hsa-miR-938, hsa-miR-939-5p, hsa-miR-98-5p

microRNA set: structural constituent of chromatin (GO:0030527)
